# TRERF1

Organism: Homo sapiens
Source: Harmonizome dataset Pathway Commons Protein-Protein Interactions
Set type: interacting protein
Association: protein-protein associations from low-throughput or high-throughput protein-protein interaction data
Measurement: association by data aggregation

transcriptional regulating factor 1. This gene encodes a zinc-finger transcriptional regulating protein which interacts with CBP/p300 to regulate the human gene CYP11A1. Alternative splicing results in multiple transcript variants encoding different isoforms. [provided by RefSeq, Jul 2014] (NCBI Entrez Gene Database, 55809)

Genes (97):
- ZNF521 (zinc finger protein 521)
- TRMT61A (tRNA methyltransferase 61A)
- PHF12 (PHD finger protein 12)
- MIER1 (MIER1 transcriptional regulator)
- ING2 (inhibitor of growth family member 2)
- SUDS3 (SIN3A corepressor complex component SDS3)
- ZBTB2 (zinc finger and BTB domain containing 2)
- MIDEAS (mitotic deacetylase associated SANT domain protein)
- GATAD2A (GATA zinc finger domain containing 2A)
- ZNF592 (zinc finger protein 592)
- CSNK2A1 (casein kinase 2 alpha 1)
- RCOR1 (REST corepressor 1)
- CREBBP (CREB binding lysine acetyltransferase)
- HDIP1 (HDAC and MIER1 interacting protein 1)
- TBL1XR1 (TBL1X/Y related 1)
- MBD3 (methyl-CpG binding domain protein 3)
- BBX (BBX high mobility group box domain containing)
- BRMS1L (BRMS1 like transcriptional repressor)
- PHF21A (PHD finger protein 21A)
- ARID4A (AT-rich interaction domain 4A)
- GSE1 (Gse1 coiled-coil protein)
- MTA2 (metastasis associated 1 family member 2)
- CHD3 (chromodomain helicase DNA binding protein 3)
- MIER3 (MIER family member 3)
- ZNF609 (zinc finger protein 609)
- SAP30L (SAP30 like)
- RBBP4 (RB binding protein 4, chromatin remodeling factor)
- ADH5 (alcohol dehydrogenase 5 (class III), chi polypeptide)
- SAP30 (Sin3A associated protein 30)
- ARID5B (AT-rich interaction domain 5B)
- SAP130 (Sin3A associated protein 130)
- SIN3A (SIN3 transcription regulator family member A)
- TNRC18 (trinucleotide repeat containing 18)
- PWWP2A (PWWP domain containing 2A)
- KDM5A (lysine demethylase 5A)
- HDAC2 (histone deacetylase 2)
- CTBP1 (C-terminal binding protein 1)
- EHMT2 (euchromatic histone lysine methyltransferase 2)
- RCOR2 (REST corepressor 2)
- ING1 (inhibitor of growth family member 1)
- UBC (ubiquitin C)
- ZMYM3 (zinc finger MYM-type containing 3)
- RCOR3 (REST corepressor 3)
- KDM1A (lysine demethylase 1A)
- SUMO2 (small ubiquitin like modifier 2)
- RERE (arginine-glutamic acid dipeptide repeats)
- ZNF516 (zinc finger protein 516)
- HDAC1 (histone deacetylase 1)
- MTA1 (metastasis associated 1)
- SIN3B (SIN3 transcription regulator family member B)
- ACADM (acyl-CoA dehydrogenase medium chain)
- ZNF827 (zinc finger protein 827)
- ADNP (activity dependent neuroprotector homeobox)
- VBP1 (VHL binding protein 1)
- BCL11B (BCL11 transcription factor B)
- MTA3 (metastasis associated 1 family member 3)
- ZMYM2 (zinc finger MYM-type containing 2)
- BRMS1 (BRMS1 transcriptional repressor and anoikis regulator)
- IKZF2 (IKAROS family zinc finger 2)
- SOX2 (SRY-box transcription factor 2)
- IDH2 (isocitrate dehydrogenase (NADP(+)) 2)
- CDYL (chromodomain Y like)
- EP300 (EP300 lysine acetyltransferase)
- ZMYND8 (zinc finger MYND-type containing 8)
- SINHCAF (SIN3-HDAC complex associated factor)
- ESD (esterase D)
- MBD2 (methyl-CpG binding domain protein 2)
- KPNA6 (karyopherin subunit alpha 6)
- CHD4 (chromodomain helicase DNA binding protein 4)
- KPNA3 (karyopherin subunit alpha 3)
- RB1 (RB transcriptional corepressor 1)
- BCL11A (BCL11 transcription factor A)
- EMSY (EMSY transcriptional repressor, BRCA2 interacting)
- ARID4B (AT-rich interaction domain 4B)
- HMG20B (high mobility group 20B)
- ELAVL1 (ELAV like RNA binding protein 1)
- ZNF687 (zinc finger protein 687)
- BEND3 (BEN domain containing 3)
- MIER2 (MIER family member 2)
- ZNF217 (zinc finger protein 217)
- ZNF512B (zinc finger protein 512B)
- DNTTIP1 (deoxynucleotidyltransferase terminal interacting protein 1)
- CSNK2B (casein kinase 2 beta)
- CDK2AP1 (cyclin dependent kinase 2 associated protein 1)
- KPNA1 (karyopherin subunit alpha 1)
- WDR5 (WD repeat domain 5)
- GATAD2B (GATA zinc finger domain containing 2B)
- KPNA4 (karyopherin subunit alpha 4)
- PFDN5 (prefoldin subunit 5)
- PFDN6 (prefoldin subunit 6)
- HMG20A (high mobility group 20A)
- GATAD1 (GATA zinc finger domain containing 1)
- RREB1 (ras responsive element binding protein 1)
- NR5A1 (nuclear receptor subfamily 5 group A member 1)
- PFDN2 (prefoldin subunit 2)
- RBBP7 (RB binding protein 7, chromatin remodeling factor)
- IKZF1 (IKAROS family zinc finger 1)

Link: http://www.ncbi.nlm.nih.gov/gene/55809
